microRNA set: CISD1
Species: Homo sapiens
Database: miEAA, NPInter precursor

microRNAs (2):
- hsa-mir-320a
- hsa-mir-107
